Organism: Schizosaccharomyces pombe
Source: Gene Ontology annotations
Aspect: biological process
Evidence codes: EXP inferred from experiment; IMP mutant phenotype

Genes annotated directly (1):
- atb2 (tubulin alpha 2): involved in, EXP PMID:8876193; IMP PMID:8876193

Further genes annotated to more specific terms (4):
dnm1 mdm31 mmb1 nda3

GO term: mitochondrion distribution
Any process that establishes the spatial arrangement of mitochondria between and within cells.
Identifier: GO:0048311
Synonyms: distribution of mitochondria; mitochondrial distribution
Parent terms: is a mitochondrion localization
Child terms with annotated genes: mitochondrion inheritance (2); intracellular distribution of mitochondria (3)
